# PATZ1 (POZ/BTB and AT hook containing zinc finger 1)

Organism: Homo sapiens
Source: ChEA3 tissue library, prostate
Content: genes co-expressed with the factor in samples of this tissue

Co-expressed genes (300):
KAT2A, HDAC10, TAB1, FKBP8, ARVCF, SMARCB1, RUSF1, NME3, CD276, POLDIP3, DPP7, RNF208, ZNF358, SH3GLB2, SDR39U1, RHOT2, ORMDL3, ATP6AP1, B4GALNT4, PCGF2, DNAL4, RHBDD3, CDIPT, GDI1, SEPTIN5,
MAZ, PGAP3, CDK20, USF2, DNAJC4, NECAB3, PPIL2, CIRBP, C20orf96, PIK3R2, FAM234A, SLC25A6, PIP4K2B, COPE, TBCD, SPATA20, RSAD1, ABCA2, RPS28, USP19, PLPPR2, ZBTB22, USP20, MPND, HOXB13,
ATP5MC2, PFKL, EMD, ULK3, RPL29, CXXC1, METTL26, FAAP100, TUT1, CCER2, GPS1, NCOA5, RNF167, BTBD2, TMEM205, ABHD12, PRKCSH, PRDX2, ATP13A1, PTPA, HDHD5, XAB2, DGCR2, GAA, PEBP1,
MRPS26, MAN1B1, ZNF784, PKN1, EIF3L, RPS15, SLC38A10, USP22, DUS1L, GATA2, B3GAT3, TRAF4, DYRK1B, SLC26A11, RFNG, UNC119, POLR3H, DEAF1, ZNF76, FAM89B, SSR4, RPL18, UBE2I, AKT1, SNTA1,
PRR36, PSKH1, CACFD1, UNC45A, ROGDI, HSD11B2, NDUFV1, ATXN7L3B, ECH1, TADA3, RPS4Y1, IGSF8, RP11-677M14.5, ERGIC3, STARD3, PRAC1, SIGIRR, GRINA, CALM3, SLC25A1, EIF2AK1, RPL10A, PTPN6, BSCL2, LSM14B,
NMRAL1, ERLIN2, MIF, DIPK1B, RPL19, BAP1, SGSM3, AC012314.1, AC012314.2, AC012314.3, AC012314.4, AC012314.5, AC012314.6, SNRPN, HNRNPL, CCAR2, CH507-9B2.3, DGCR6L, TTLL1, ZBTB12, ELMO3, MAN2B1, AP1M2, RPL36A, PCED1A,
CASC3, PGAP2, RPL9P29, NLRX1, SYNE4, PRPF19, MAPK12, RAB11B, PPP2R1A, KCTD13, TCEA2, QTRT1, RPSAP1, ANAPC2, PRR14, UBXN6, BSG, GGT7, CDPF1, MLF2, SMARCD2, TRABD, TMEM129, WBP2, NSMF,
GNB2, GIT1, BRAT1, GTPBP6, IGLVIVOR22-1, PAN2, UCKL1, GPR137, SELENOO, PAGR1, REPIN1, RPL39, TRPC4AP, TNPO2, SLC33A2, ARF3, MLLT1, FASTK, TNFSF13, FKBP10, EHMT2, PLA2G6, TMEM259, PYCR2, THRA,
AC007325.4, AC138969.4, HACL2, ARHGDIA, ADAMTS13, ZNF821, UBB, SLC41A3, RPS3, CAMSAP3, U2AF2, NUDT16L1, TELO2, SAMD10, CADM4, ACO2, CYB5D2, TRIM28, TOM1, APEX1, TRAPPC6A, DLG3, PLEKHB1, GANAB, ZNF768,
PTOV1, HNRNPA0, TBKBP1, SIRT3, PSMD3, PTMS, ZNF653, KCTD15, MAGED1, RFXANK, WDR83OS, TBC1D9B, RAB40C, BCAT2, NUBP2, CYSRT1, RBM15B, SELENOM, FAM3A, ACTR1B, LMF2, DYNLL2, SERF2, PCSK4, RTL6,
TP53I13, PCIF1, MEN1, IRF2BP1, DIRAS1, SCRN2, MARCKSL1, SAT2, GABARAP, FIZ1, GPSM1, TAF6L, RNPEP, SF3A2, RPL12, PACSIN2, SUPT5H, MRPL38, TAFAZZIN, SRMS, PRR22, MMP24OS, BAG6, ENTPD2, ABCA3,
UBFD1, TTC38, VPS37C, DVL2, TPRA1, MKS1, STK11, DHPS, ANKRD13B, GNAS, RNF31, VPS51, RTL8A, NIPSNAP1, STXBP2, RAB6B, RNF215, ARF1, APBB3, MTA1, MB, HID1, LRSAM1, GRAMD1A, CBX8
